GO term: glomerular endothelium development
Species: Mus musculus
Database: Gene Ontology annotations
Description: The process whose specific outcome is the progression of the glomerular endothelium over time, from its formation to the mature structure. The glomerular endothelium is an epithelial tissue that covers the internal surfaces of the glomerulus.
Identifier: GO:0072011
Parent terms: is a endothelium development; is a glomerular epithelium development; part of glomerulus vasculature development
Child terms with annotated genes: metanephric glomerular endothelium development (1)
Aspect: biological process
Evidence codes: IDA direct assay; IEA electronic annotation; IMP mutant phenotype

Genes annotated directly (5):
- Ednra (endothelin receptor type A): involved in, IDA (part of glomerular filtration; part of podocyte differentiation) PMID:31402170
- Edn1 (endothelin 1): involved in, IDA (part of glomerular filtration; part of podocyte differentiation) PMID:31402170
- Pecam1 (platelet/endothelial cell adhesion molecule 1): involved in, IEA
- Cd34 (CD34 antigen): involved in, IEA
- Foxc2 (forkhead box C2): acts upstream of or within, IMP (results in development of glomerular tuft) PMID:16498405

Further genes annotated to more specific terms (1):
Pdgfb
